Chromosome (GO:0005694)
Homo sapiens, Enrichr library GO Cellular Component 2026

Set type: genes annotated to a Gene Ontology cellular component
Resource: http://www.geneontology.org/

Genes (162):
ATM, ATR, AURKC, BANF1, BANF2, BAZ1A, BIRC5, BLM, BMS1, BOP1, BRCA1, BRD4, BRIX1, BRME1, BYSL, C1orf146, CCDC137, CCDC86, CDCA2, CDCA5, CDK11A, CDK11B, CDYL, CENPB, CENPE,
CENPH, CHAMP1, CHD1, CIP2A, CLOCK, CNTD1, CTCF, DDX18, DDX21, DDX27, DMC1, DNTTIP1, EBNA1BP2, ELOF1, EME1, ESCO1, ESCO2, ESRRB, EXOSC9, EZH2, FAAP20, FAM9B, FANCD2, FIGNL1, FMR1,
FSAF1, GNL3, GTF2B, HDAC8, HMGA2, HMGB1, HMGB2, HNRNPU, HORMAD1, HORMAD2, HP1BP3, HSF2BP, IK, INTS15, INTS7, JUN, KAT7, KAT8, KMT5A, L3MBTL1, LIG4, LLPH, MACROH2A1, MAD2L2, MDC1,
MEI4, MKI67, MLH1, MPHOSPH10, MSH4, MYCL, NCAPD2, NCAPG, NIFK, NOC2L, NUCLEOLIN, PBRM1, PDS5A, PDS5B, PES1, PINX1, POLG, POLR1A, POLR1B, POLR2A, PPP1R7, PRR19, PUM3, RAD1, RAD21,
RAD21L1, RAD51, RAD51AP1, RCC1, REC114, RECQL, RECQL4, RECQL5, RHNO1, RIF1, RMI1, RPF2, RRP1, RRP1B, SELENOO, SETD2, SETD7, SETMAR, SETX, SFR1, SHLD1, SHLD2, SHLD3, SHOC1, SIRT2,
SLX1A, SLX4, SMARCA5, SMARCE1, SMC1A, SMC2, SMC3, SMC5, SMC6, SPATA22, SPIDR, SPO11, STAG1, STAG2, SURF6, SWI5, SYCE1, SYCE2, SYCE3, SYCP1, TERF2IP, TEX11, TEX12, TOP1, TOP2A,
TOP2B, TOP3A, TOPBP1, TP53TG5, TRIP13, TWNK, UTP4, UTP6, UVSSA, WAPL, WRN, XRCC4
